Organism: Homo sapiens
Source: Probes & Drugs

Targets (8):
- KCNH2 (potassium voltage-gated channel subfamily H member 2): biochemical pActivity 4.54
- KAT7 (lysine acetyltransferase 7): biochemical pActivity 6.21
- KAT6B (lysine acetyltransferase 6B): biochemical pActivity 6.16
- KAT6A (lysine acetyltransferase 6A): biochemical pActivity 6.31; cellular pActivity 6.0
- KAT8 (lysine acetyltransferase 8): biochemical pActivity 5.44
- CYP2D6 (cytochrome P450 family 2 subfamily D member 6 (gene/pseudogene)): biochemical pActivity 5.24
- KAT5 (lysine acetyltransferase 5): biochemical pActivity 5.58
- CYP3A4 (cytochrome P450 family 3 subfamily A member 4): biochemical pActivity 4.97

Compound: CTX-0124143
